Gene set: Athetosis
Species: Homo sapiens
Database: Enrichr library Rare Diseases AutoRIF Gene Lists
Set type: genes associated with a disease
Resource: https://amp.pharm.mssm.edu/geneshot/

Genes (113):
AAAS, ABCC11, ABO, ABR, ACO1, ACO2, AFP, APTX, AQP4, ARC, ARX, ASXL3, ATP1A3, ATP7B, BCAN, BDNF, C2, C3, C5, C6, C7, CA1, CA2, CACNA1A, CACNG3,
CAST, CCS, CEACAM5, CFD, CHRND, CLC, COMT, DDC, DLD, DLST, DMD, DRD2, ECD, EPM2A, FOXG1, G6PD, GCDH, GPI, GRM5, HBA1, HHAT, HPRT1, HSD17B10, HTT, IL4R,
ITGAL, ITPA, KCNA1, KCNMA1, KY, LEPR, LIPE, LRRK2, MAK, MAL, MARS1, MBIP, MME, MOS, MR1, NAPB, NAV1, NFKBIA, NGF, NKX2-1, NPHS1, NSF, OSCAR, PAX8, PAX9,
PDC, PDHA1, PIGN, PNKD, POLK, POMC, PPP2R3C, PRKN, PRRT1, PRRT2, PSD, RGS9, RHO, SCD, SCN2A, SCNN1G, SELL, SFTA3, SHBG, SLC17A5, SLC2A1, SLC4A3, SLC5A11, SMS, SOX6,
SRI, STXBP1, TAFAZZIN, TG, TLR3, TOR1A, TTF1, TWNK, UQCRB, UQCRQ, VIM, WARS2, WWTR1
